BEBT-908
Homo sapiens, Probes & Drugs

Targets (5):
- HDAC1 (histone deacetylase 1): biochemical pActivity 9.05
- HDAC10 (histone deacetylase 10): biochemical pActivity 9.05
- HDAC11 (histone deacetylase 11): biochemical pActivity 9.05
- HDAC2 (histone deacetylase 2): biochemical pActivity 9.05
- HDAC3 (histone deacetylase 3): biochemical pActivity 9.05
